Organism: Homo sapiens
Source: miEAA, miRTarBase mature

microRNAs (8):
hsa-miR-6859-5p, hsa-miR-6758-5p, hsa-miR-3125, hsa-miR-6856-5p, hsa-miR-335-5p, hsa-miR-7-5p, hsa-miR-3916, hsa-miR-5197-5p

microRNA set: UNC5CL
